# alpha-methylacyl-CoA racemase deficiency

Organism: Caenorhabditis elegans
Source: Alliance of Genome Resources disease annotations
Evidence codes: IEA electronic annotation

A peroxisomal disease that is characterized by retinitis pigmentosa resulting in progressive visual failure, learning difficulties, a peripheral neuropathy, and hypogonadism and that has material basis in homozygous mutation in the AMACR gene on chromosome 5p13.2-q11.1.

Associated genes (2):
- ZK892.4 (CaiB/baiF CoA-transferase family protein ZK892.4): implicated via orthology, IEA based on AMACR (Hsa), Amacr (Mmu)
- C24A3.4 (Alpha-methylacyl-CoA racemase): implicated via orthology, IEA based on AMACR (Hsa), Amacr (Mmu)

Identifier: DOID:0060602
Synonyms: AMACRD; AMACR Deficiency
Parent terms: is a lipid metabolism disorder; is a nervous system disease; is a peroxisomal disease
